Human Viral Hepatitis
Homo sapiens, Rat Genome Database disease ontology annotations

INFLAMMATION of the LIVER in humans due to infection by VIRUSES. There are several significant types of human viral hepatitis with infection caused by enteric-transmission (HEPATITIS A; HEPATITIS E) or blood transfusion (HEPATITIS B; HEPATITIS C; and HEPATITIS D).

Identifier: DOID:9007329
Synonyms: viral human hepatitis infection
Parent terms: is a viral hepatitis
Child terms with annotated genes: hepatitis A (5); hepatitis C (139); hepatitis B (138)
Evidence codes: IAGP association of genotype and phenotype; IDA direct assay; IEP expression pattern

Genes annotated directly (10):
- COL1A1 (collagen type I alpha 1 chain): IEP PMID:1670041
- IL2RB (interleukin 2 receptor subunit beta): IEP PMID:1325198
- CYP2E1 (cytochrome P450 family 2 subfamily E member 1): IAGP PMID:20939108
- ADIPOQ (adiponectin, C1Q and collagen domain containing): IEP PMID:16115302
- SMAD4 (SMAD family member 4): IEP PMID:22799322
- F2 (coagulation factor II, thrombin): disease progression, IDA PMID:21805422
- XRCC1 (X-ray repair cross complementing 1): susceptibility, IAGP PMID:19194663
- GPC3 (glypican 3): IEP PMID:28801286
- CD163 (CD163 molecule): IEP PMID:31687981
- IL10 (interleukin 10): IAGP PMID:30109600

Further genes annotated to more specific terms (204):
ABCA1, ABCB1, ABCB11, ACE, ADAR, AFP, AICDA, ANG, APOA1, APOE, AURKA, BIRC3, C1QC, C2, CA9, CCL2, CCL4, CCL4L2, CCL5, CCN2, CCND1, CCND2, CCR3, CCR5, CD1D,
CD209, CD226, CD274, CD68, CD81, CEMIP2, CLDN1, CLEC4M, CPT1A, CRP, CTLA4, CTNNB1, CXCL10, CXCL8, CYP27B1, CYP2A6, CYP2D6, CYP3A4, DOCK8, EFTUD2, EIF2AK2, EIF2AK3, FAS, FASLG, FBXO11,
FOXP3, GGT1, GPT, GPT2, GRAP2, GSTM1, GSTT1, HFE, HLA-C, HLA-DPA1, HLA-DPB1, HLA-DQA1, HLA-DQB1, HLA-DRB1, HLA-G, HP, IDO1, IFNA1, IFNA2, IFNAR1, IFNAR2, IFNB1, IFNG, IFNGR1, IFNL1,
IFNL3, IFNL4, IGF2, IL10RB, IL12A, IL12B, IL13, IL17D, IL18, IL1B, IL2, IL21, IL27, IL32, IL33, IL33R, IL4, IL6, IRF1, IRF5, IRF9, ISG15, ITGB6, ITIH4, ITPA,
JAK1, KAT2A, KEAP1, KIR2DL2, KIR2DS1, KIR3DL1, KIR3DS1, KLRC1, KLRK1, KRT18, KRT8, LDLR, LEP, LEPR, LGALS3, LOX, LOXL2, LPL, MAP4K4, MBL2, MIR100, MIR107, MIR122, MIR125B2, MIR1468,
MIR146A, MIR148A, MIR155, MIR181C, MIR190A, MIR192, MIR193B, MIR194-2, MIR204, MIR21, MIR223, MIR28, MIR365A, MIR365B, MIR378A, MIR378I, MIR455, MIR6881, MIR885, MIR99A, MIRLET7C, MPL, MTHFR, MX1, MYC,
MYD88, NCR1, NCR3, NFKB1, NFKBIA, OPRM1, PDCD1, PLAU, PLAUR, PPARA, PPIA, PPP1R15A, PRDM1, PRDX5, PREX2, PRF1, PRKCSH, PTEN, PTPRC, PTX3, RIGI, RNASEL, SAMHD1, SCARB1, SLC10A1,
SLC11A1, SLC6A4, SPP1, STAT1, STAT2, STAT3, STAT4, STING1, TAP1, TERT, TGFB1, TLR2, TLR3, TLR4, TLR7, TLR8, TLR9, TNF, TNFAIP3, TNFRSF1A, TNFSF13B, TREM1, UBE2L3, UGT1A1, UGT1A6,
USP18, VDR, ZC3H12A, ZFHX3
